# otospondylomegaepiphyseal dysplasia, autosomal recessive

Organism: Rattus norvegicus
Source: Alliance of Genome Resources disease annotations
Evidence codes: IEA electronic annotation

An osteochondrodysplasia that results from mutations autosomal recessive inheritance of mutations in the COL11A2 gene which results in enlargement of the located in epiphysis in located in hand and located in foot, distinct facial features, platyspondyly and hearing loss.

Associated genes (1):
- Col11a2 (collagen type XI alpha 2 chain): implicated via orthology, IEA based on COL11A2 (Hsa), Col11a2 (Mmu)

Identifier: DOID:0080026
Synonyms: chondrodystrophy with sensorineural deafness; Insley-Astley syndrome; mega-epiphyseal dwarfism; megaepiphyseal dwarfism; Nance Insley syndrome; Nance-Sweeney chondrodysplasia
Parent terms: is a autosomal recessive disease; is a sensorineural hearing loss; is a osteochondrodysplasia; is a Dwarfism
